Relations of Homo sapiens ZNF33A in curated interaction databases, through Pathway Commons

ZNF33A interacts with CBX3 (BioGRID) [PMID 34079125]; CBX6 (IntAct/BioGRID) [PMID 21282530]; CDK11A (IntAct/BioGRID) [PMID 23602568]; CUL3 (BioGRID) [PMID 35563538]; FMR1 (IntAct) [PMID 31413325]; HNRNPL (BioGRID) [PMID 28611215]; MAP3K20 (BIND/BioGRID/HPRD) [PMID 12535642]; TRIM28 (IntAct/BioGRID) [PMID 28514442, 33961781]; VPS50 (IntAct/BioGRID) [PMID 26496610].